ribosomal small subunit assembly
Arabidopsis thaliana, Gene Ontology annotations

The aggregation, arrangement and bonding together of constituent RNAs and proteins to form the small ribosomal subunit.

Identifier: GO:0000028
Parent terms: is a protein-RNA complex assembly; part of ribosome assembly; part of ribosomal small subunit biogenesis
Aspect: biological process
Evidence codes: IBA biological aspect of ancestor; IEA electronic annotation; IMP mutant phenotype

Genes annotated directly (3):
- AT5G38720 (ribosomal RNA-processing 7 protein): acts upstream of or within, IMP PMID:30361235 | involved in, IBA
- P40 (40s ribosomal protein SA): involved in, IBA; IEA
- RPSAb (40s ribosomal protein SA B): involved in, IBA; IEA

Genes annotated directly: involved in, IBA (11):
AT1G30960 AT3G10090 AT5G03850 AT2G36160 RPS28 AT5G66470 emb1688 AT1G67460 AT3G52580 PWP2 AT3G11510
